GRIN2B-related developmental delay, intellectual disability and autism spectrum disorder
Homo sapiens, Orphanet rare diseases and associated genes

A rare genetic syndromic intellectual disability characterized by infantile or childhood onset of mild to profound developmental delay and intellectual disability in all affected individuals, as well as variable occurrence of epilepsy, autism spectrum disorder / behavioral issues, microcephaly, muscle tone abnormalities such as hypotonia and spasticity, dystonic, dyskinetic, or choreiform movement disorder, and cortical visual impairment. Brain MRI may reveal abnormal cortical development, hypoplastic corpus callosum, enlarged/dysplastic basal ganglia, and hippocampal dysplasia.

Identifier: ORPHA:589547
Parent terms: is a Rare disease with autism; is a Rare syndromic intellectual disability without multiple congenital anomalies/dysmorphic syndrome

Associated genes (1):
- GRIN2B (glutamate ionotropic receptor NMDA type subunit 2B): disease-causing germline mutation(s), PMID:29851452
